# increased growth rate

Organism: Mus musculus (genes given as human orthologs)
Source: Harmonizome dataset MPO Gene-Phenotype Associations
Set type: phenotype
Association: gene-phenotype associations from phenotyping studies of knockout mice
Measurement: association by various assays depending on phenotype

reduced length of time to reach a developmental stage or stages (Mammalian Phenotype Ontology, MP_0002865)

Genes (11):
COL1A1, ACSS1, TG, SOCS2, IL1R1, LEP, EIF2AK4, NLGN3, ANXA7, NOS2, ESR1

Link: http://www.informatics.jax.org/searches/Phat.cgi?id=MP:0002865
